# diffuse gastric cancer

Organism: Mus musculus
Source: Alliance of Genome Resources disease annotations
Evidence codes: IEA electronic annotation

A stomach cancer that is characterized by development of diffuse (signet ring cell) gastric cancer underneath the stomach lining.

Associated genes (1):
- Map3k1 (mitogen-activated protein kinase kinase kinase 1): implicated via orthology, IEA based on MAP3K1 (Hsa)

Further genes annotated to more specific terms (1):
Cdh1

Identifier: DOID:0080763
Parent terms: is a stomach cancer
Child terms with annotated genes: hereditary diffuse gastric cancer (1)
